# mitotic DNA replication termination

Organism: Candida parapsilosis CDC317
Source: Gene Ontology annotations
Aspect: biological process
Evidence codes: IEA electronic annotation

Any DNA replication termination involved in mitotic cell cycle DNA replication.

Genes annotated directly (1):
- CPAR2_107540 (uncharacterized protein): acts upstream of or within, IEA

Identifier: GO:1902979
Synonyms: DNA replication termination involved in mitotic cell cycle DNA replication
Parent terms: is a nuclear DNA replication termination; is a mitotic cell cycle process; part of mitotic DNA replication
